positive regulation of focal adhesion assembly
Mus musculus, Gene Ontology annotations

Any process that activates or increases the frequency, rate or extent of focal adhesion assembly, the establishment and maturation of focal adhesions.

Identifier: GO:0051894
Synonyms: up regulation of focal adhesion formation; up-regulation of focal adhesion formation; upregulation of focal adhesion formation
Parent terms: is a positive regulation of cell-matrix adhesion; is a regulation of focal adhesion assembly; is a positive regulation of cell-substrate junction organization; is a positive regulation of cell junction assembly
Regulates: positively regulates focal adhesion assembly
Aspect: biological process
Evidence codes: IBA biological aspect of ancestor; IDA direct assay; IEA electronic annotation; IGI genetic interaction; IMP mutant phenotype; ISO sequence orthology; ISS sequence or structural similarity

Genes annotated directly (13):
- Map4k4 (mitogen-activated protein kinase kinase kinase kinase 4): involved in, IMP (occurs in keratinocyte) PMID:25490267
- Fmn1 (formin 1): acts upstream of or within, IMP PMID:18560567
- Itgb1bp1 (integrin beta 1 binding protein 1): involved in, IDA PMID:17654484
- Rnf7 (ring finger protein 7): acts upstream of or within, ISO
- Tek (TEK receptor tyrosine kinase): involved in, ISS; ISO
- Rock1 (Rho-associated coiled-coil containing protein kinase 1): involved in, IMP PMID:17654484
- Ptprj (protein tyrosine phosphatase receptor type J): involved in, ISS; ISO
- Thy1 (thymus cell antigen 1, theta): involved in, IMP PMID:18346467; IBA; IEA; ISO
- Hrg (histidine-rich glycoprotein): involved in, ISS; ISO
- Wnt4 (WNT family member 4): involved in, IGI with UniProtKB:P01112 PMID:23027131
- Cul5 (cullin 5): acts upstream of or within, ISO
- Epb41l5 (erythrocyte membrane protein band 4.1 like 5): acts upstream of or within, IMP PMID:18794329
- Rab40c (Rab40C, member RAS oncogene family): acts upstream of or within, ISO

Genes annotated directly: involved in, ISO; IEA (4):
Cfl1, Sdc4, Smad3, Iqgap1

Genes annotated directly: involved in, ISS; IEA; ISO (4):
Ankrd28, Myoc, Ppm1f, Vegfa

Genes annotated directly: involved in, IEA; ISO (7):
Rac1, Fermt2, Col16a1, Nrp1, Abl1, S100a10, Kdr

Genes annotated directly: involved in, ISO (7):
- Cttn (cortactin)
- Enpp2 (ectonucleotide pyrophosphatase/phosphodiesterase 2)
- Lims1 (LIM and senescent cell antigen-like domains 1)
- Myh9 (myosin, heavy polypeptide 9, non-muscle)
- Poldip2 (polymerase (DNA-directed), delta interacting protein 2)
- Ptpn11 (protein tyrosine phosphatase, non-receptor type 11)
- Tsc1 (TSC complex subunit 1)
